Organism: Sus scrofa
Source: Gene Ontology annotations
Aspect: biological process
Evidence codes: IEA electronic annotation

Genes annotated directly (1):
- ADAM9 (ADAM metallopeptidase domain 9): involved in, IEA

Further genes annotated to more specific terms (2):
- ATP13A2 (ATPase cation transporting 13A2)
- LRRK2 (leucine rich repeat kinase 2)

GO term: response to manganese ion
Any process that results in a change in state or activity of a cell or an organism (in terms of movement, secretion, enzyme production, gene expression, etc.) as a result of a manganese ion stimulus.
Identifier: GO:0010042
Synonyms: response to manganese
Parent terms: is a response to metal ion
Child terms with annotated genes: cellular response to manganese ion (2)
